Organism: Homo sapiens
Source: miEAA, NPInter mature

microRNAs (24):
hsa-miR-520a-5p, hsa-miR-520e-3p, hsa-miR-302b-3p, hsa-miR-526b-3p, hsa-miR-372-3p, hsa-miR-4429, hsa-miR-520b-3p, hsa-miR-320b, hsa-miR-320d, hsa-miR-373-3p, hsa-miR-320c, hsa-miR-520d-5p, hsa-miR-449b-3p, hsa-miR-302d-3p, hsa-miR-4458, hsa-miR-106a-3p, hsa-miR-34c-5p, hsa-miR-219a-5p, hsa-miR-34a-3p, hsa-miR-302a-3p, hsa-miR-302e, hsa-miR-520c-3p, hsa-miR-296-3p, hsa-miR-449a

microRNA set: MIRLET7DHG
